# positive regulation of interleukin-2 biosynthetic process

Organism: Homo sapiens
Source: Harmonizome dataset GO Biological Process Annotations 2015
Set type: biological process

Any process that activates or increases the frequency, rate or extent of the chemical reactions and pathways resulting in the formation of interleukin-2. (Gene Ontology, GO_0045086)

Genes (13):
CARD11, CD28, CD3E, CD4, CD80, CD86, GLMN, IL1A, IL1B, IRF4, PRKCQ, STAT5A, STAT5B

Link: http://amigo.geneontology.org/amigo/term/GO:0045086
